# PMC5527282-ncomms16041-s3.xlsx-M LPS - Gene signature-Supplementary Data 2 Full Gene List Of M LPS - Signatures As Defined In Figure 3 IRF6

Organism: Homo sapiens
Source: Enrichr library Rummagene transcription factors
Set type: gene sets mined from supplementary tables of open-access papers
Resource: https://rummagene.com/

Genes (1242):
AARS1, ABCA1, ABCB1, ABCF1, ABHD16A, ABHD2, ABI1, ABRACL, ACBD3, ACOD1, ACOT7, ACSL1, ACSL5, ACTA1, ACTL7B, ACTN1, ACTR3, ACVR1, ADAM17, ADAMTS4, ADAR, ADGRB1, ADHFE1, ADM, ADORA2A,
ADORA2B, ADPRH, AEBP2, AEN, AFF1, AFTPH, AGFG1, AGRN, AGTRAP, AIDA, AK4, AK4P3, AKAP4, AKNA, AKT3, ALDH3A1, ALG9, ALPK2, ANKFY1, ANKIB1, ANKRD17, ANXA7, AP3B1, AP3B2, APBB1IP,
API5, APOBEC3B, APOBEC3D, APOBEC3F, APOBEC3G, APOBEC3H, APOBR, APPBP2, APPL1, APTX, AQP9, AQR, ARCN1, AREG, ARF4, ARFRP1, ARG2, ARHGAP35, ARHGEF2, ARHGEF3, ARHGEF40, ARID4B, ARID5A, ARIH1, ARIH2,
ARL14EP, ARMCX3, ARPP21, ARRDC4, ART3, ASAP1, ASB13, ASCC2, ASNS, ATAD1, ATAD2B, ATF2, ATF4, ATL3, ATP10A, ATP11A, ATP11C, ATP13A3, AXIN1, AXL, AZGP1, AZI2, B3GNT2, BATF, BATF2,
BATF3, BCL10, BCL2L11, BIRC2, BIRC3, BIRC8, BLOC1S4, BLZF1, BRAF, BRD2, BRIX1, BROX, BTG2, BZW1, C5AR1, CA13, CAB39L, CACYBP, CALCRL, CAMK2D, CAMLG, CAPZA2, CARHSP1, CASK, CASP1,
CASP4, CASP5, CASP7, CAV1, CCDC198, CCDC71L, CCDC86, CCDC93, CCL17, CCL22, CCL24, CCNC, CCND2, CCNG2, CCNJ, CCNL1, CCR9, CCRL2, CD14, CD274, CD2AP, CD2BP2, CD38, CD40, CD44,
CD47, CD70, CD80, CD83, CD86, CDC37, CDC73, CDH16, CDK5R1, CDK6, CDKN1A, CDV3, CDYL, CEBPD, CEMIP2, CEP350, CEP85, CEPT1, CFLAR, CH25H, CHAC1, CHD1, CHIC2, CHMP4B, CHMP4BP1,
CHUK, CIAO2B, CISH, CITED2, CKLF, CLCF1, CLCN5, CLCN6, CLDND1, CLEC3B, CLEC5A, CLIC4, CLINT1, CLIP4, CLMP, CLN5, CLOCK, CLP1, CMPK2, CMTM6, CMTR1, CNEP1R1, CNIH4, CNOT2, CNOT4,
CNOT7, COG2, COP1, COX15, CP, CPD, CPN2, CPNE2, CPSF2, CR1, CR1L, CREB1, CRK, CRKL, CRLF3, CS, CSDE1, CSF1, CSF2, CSNK1A1, CST7, CUEDC1, CUL2, CXCL1, CXCL10,
CXCL16, CXCL2, CXCL3, CYBB, CYCS, CYSLTR2, CZIB, DAB2, DAPK3, DAXX, DAZ1, DAZ2, DAZ3, DAZ4, DAZL, DBNL, DBR1, DCAF1, DCAF13, DCBLD2, DCK, DCP1A, DCTN4, DCUN1D1, DCUN1D5,
DDA1, DDHD1, DDIT4, DDX10, DDX17, DDX21, DDX24, DDX27, DDX3X, DDX60, DENND5A, DENR, DHX15, DHX58, DIMT1, DIS3, DLD, DLGAP4, DLL1, DLX3, DNAJA1, DNAJA2, DNAJB5, DNAJB6, DNAJC1,
DNAJC13, DPF2, DR1, DTWD1, DUSP11, DUSP16, DUSP2, DUSP8, DYNC1LI1, E2F3, E2F5, E2F8, EBI3, EBNA1BP2, EDN1, EDNRB, EEF1E1, EFR3A, EGR1, EHD1, EIF1AX, EIF1AY, EIF2AK2, EIF2S2, EIF2S3,
EIF2S3B, EIF3C, EIF3CL, EIF4E, EIF4E2, EIF4E3, EIF6, EIPR1, ELAVL1, ELL2, ELP5, ENDOD1, ENG, ENTR1, EPOP, EPS15L1, EPSTI1, ERAL1, ERAP1, ERBIN, ERCC8, ERGIC2, ERO1A, ERRFI1, ESF1,
ESRRB, ESS2, ETF1, ETV6, EVI2A, EXOSC10, EXT1, EZR, F10, F3, FABP3, FAM107B, FAM133A, FAM133B, FAR1, FASTKD4, FBXL3, FBXO11, FBXO42, FBXW11, FCER1G, FCGR2A, FCGR2B, FCGR2C, FEM1B,
FGL1, FITM1, FKBP5, FLNB, FMR1, FNBP1, FNBP4, FNDC3A, FRMD6, FUBP1, FYN, FYRD1, FZD1, FZD5, GABPA, GABPB1, GADD45B, GAS7, GATA1, GATAD2A, GBP1, GBP2, GBP3, GBP4, GBP7,
GCA, GCC1, GCH1, GDF15, GEM, GFI1, GFPT1, GFPT2, GFRA2, GGCT, GHITM, GIT2, GLCE, GMEB1, GMFB, GMPPB, GNA13, GNAI3, GNAQ, GNB4, GNPNAT1, GOLPH3, GOSR1, GOSR2, GPBP1,
GPD2, GPR84, GPR85, GPR87, GPRC5C, GRAMD1A, GRHL1, GRIN1, GSPT1, GTF2B, GTF2F1, GTF2F2, GTPBP2, GTPBP4, GUCA2B, GYPC, HACD2, HAT1, HBEGF, HCK, HDC, HEATR6, HELZ2, HERPUD1, HIF1A,
HIPK1, HIPK2, HIVEP1, HIVEP2, HIVEP3, HK2, HMGCR, HNRNPAB, HOMER1, HSP90AA1, HSP90AA4P, HSPA5, HSPA9, HTR1B, HUS1, IARS1, IBTK, ICAM1, ICAM4, IDNK, IER2, IER3, IER5, IFI35, IFIH1,
IFIT2, IFITM2, IFITM3, IFNAR1, IFNAR2, IFNB1, IGF1R, IGF2BP1, IGSF8, IGSF9, IKBKB, IKZF1, IL10RA, IL12A, IL12B, IL13RA1, IL15, IL15RA, IL17RA, IL17RD, IL18, IL1RAP, IL1RN, IL23A, IL2RG,
IL4R, INHBA, INO80, INPP5B, INTS12, IRF1, IRF2, IRF5, IRF7, IRF9, IRGM, ISG20, IST1, ITGA4, ITGA5, ITGAL, ITGAV, ITGB1, ITPRID2, JAG1, JAK1, JAK2, JARID2, JDP2, JUNB,
KALRN, KATNA1, KATNBL1, KBTBD2, KCND3, KCTD10, KCTD5, KDM7A, KEAP1, KHDRBS1, KIF1B, KIF3B, KIF5B, KLF3, KLF5, KLF6, KLF7, KLHL25, KMO, KMT5B, KPNA3, KPNA4, KPNA6, KREMEN1, KRI1,
KRIT1, LAD1, LANCL2, LARP1, LBP, LCK, LCN2, LCP1, LCP2, LENG1, LGALS3BP, LGALS8, LGALS9, LGALS9B, LGALS9C, LIF, LIG3, LIMS1, LIN7C, LMNB2, LMO4, LPAR1, LRRC8C, LRRK2, LSG1,
LSM8, LTA, LTV1, LYN, LYRM1, LZTFL1, MACIR, MAD2L1, MAFF, MAFK, MAGOHB, MAK16, MAN2A1, MAP2K1, MAP2K4, MAP3K5, MAP3K8, MAP4, MAPK14, MAPK6, MAPK8, MAPRE1, MARCKSL1, MARK1, MARK2,
MAT2A, MBOAT1, MCL1, MDFIC, MDM2, MDM4, MECP2, MED1, MED11, MED14, MED19, MED21, MED27, MED6, MED7, MEFV, MET, METTL6, MFSD1, MINDY3, MITD1, MITF, MLLT6, MMADHC, MMP10,
MMP13, MMP14, MNDA, MOB3B, MORC3, MORF4L2, MOV10, MRPL21, MRPL32, MRPS22, MRTFB, MS4A6A, MS4A6E, MSANTD3, MSN, MTDH, MTF2, MTHFD2, MTHFR, MTMR14, MTMR7, MTPN, MTREX, MUL1, MVP,
MYADM, MYBBP1A, MYCL, MYCLP1, MYD88, MYL12A, MYL12B, MYNN, MYO10, MYO1C, MYO1G, N4BP1, NAA15, NACC1, NAE1, NAMPT, NARS1, NAT1, NAT2, NCF1, NCF1B, NCF1C, NCK1, NCOA3, NCOA5,
NDEL1, NEDD9, NEURL1, NFAT5, NFATC1, NFATC2, NFIL3, NFKB1, NFKB2, NFKBIA, NFKBIB, NFKBIE, NFKBIZ, NFXL1, NFYB, NIBAN1, NIF3L1, NMD3, NMI, NOC3L, NOCT, NOL11, NOP58, NOS2, NOTCH1,
NOTCH2, NR3C1, NRAS, NRF1, NRIP3, NT5C3A, NUB1, NUBP1, NUDT9, NUFIP1, NUP54, NUP62, NUP98, NUPR1, OAF, OAS2, OAS3, OASL, OCSTAMP, OGFR, OLAH, OPA3, OSGIN2, OTUD4, P2RY14,
P4HA1, PAFAH1B2, PALS1, PANK3, PAPSS2, PARP12, PARP8, PARP9, PCNX1, PDCD10, PDE12, PDE4B, PDGFRB, PDLIM5, PDPN, PDSS1, PDZD11, PELI1, PENK, PES1, PFKP, PHLDB1, PHLPP1, PHTF2, PHYKPL,
PICALM, PIK3AP1, PIK3R1, PILRB, PIM3, PINX1, PIP5K1A, PITPNB, PKMYT1, PKP4, PLA1A, PLAAT3, PLAGL1, PLAGL2, PLAUR, PLCD1, PLCL2, PLCZ1, PLEC, PLEK, PLEKHA3, PLEKHF1, PLET1, PLK2, PLSCR1,
PMEPA1, PML, PMPCA, PMPCB, PNP, POFUT2, POLA2, POLDIP3, POLR2C, POLR2G, POLR3C, POLR3D, POP4, POP7, PPA1, PPM1A, PPM1B, PPP1CB, PPP1R11, PPP1R15A, PPP1R15B, PPP1R2, PPP1R2B, PPP1R2P1, PPP2CB,
PPP2R2A, PPP2R2D, PPP3CC, PPP4C, PPP4R1, PRDM1, PRDM4, PRELID3B, PREP, PRKCD, PRKCQ, PRKRIP1, PRKX, PRKY, PRMT6, PRPF38A, PRPF40A, PSMA2, PSMB10, PSMB6, PSMB8, PSMB9, PSMD7, PSME1, PSME2,
PSPC1, PSTPIP2, PTBP1, PTBP3, PTGES, PTGES3, PTGS2, PTPN11, PTPN12, PTPN2, PTPRC, PTPRJ, PTX3, PUM1, PUM2, PUM3, PURB, PWP1, PXN, PYHIN1, RAB11A, RAB12, RAB22A, RAB32, RAB38,
RAB3IP, RAB5A, RABGEF1, RALB, RAN, RANBP1, RAP1B, RAP1BL, RAP2C, RARS1, RASA2, RASGRP1, RBBP8, RBM4, RBM43, RBM7, RBMS1, RBMX, RBPJ, RBPMS, RCAN1, RCL1, RCN1, RCSD1, RDH11,
RDH12, RDX, REL, RELA, REPS1, RESF1, RFFL, RGS1, RGS3, RHBDD1, RHBDF1, RHOT1, RIOK2, RIPK2, RLIM, RMDN3, RND3, RNF11, RNF114, RNF135, RNF14, RNF141, RNF145, RNF19A, RNF19B,
RNF2, RNF214, RNF225, RNF4, RNGTT, RNPC3, ROCK1, ROCK2, RPE, RPEL1, RPF2, RPL7L1, RPS6KA2, RPS6KA4, RPS6KC1, RRN3, RRN3P2, RRP15, RRP7A, RRP7BP, RRS1, RS1, RSAD2, RSL1D1, RSL24D1,
RSPRY1, RTCB, RTP4, RWDD4, SAMD11, SAMHD1, SAMSN1, SAP30, SAR1A, SASS6, SAT1, SAV1, SBDS, SBNO1, SDAD1, SDC4, SEC22B, SEC23B, SEC24B, SEH1L, SEL1L, SEMA4A, SENP1, SERBP1, SERPINB2,
SERPINE1, SERTAD1, SERTAD2, SESN2, SF3A3, SFPQ, SGMS1, SH3BGRL, SH3BP5, SHFL, SHMT2, SIAH2, SIX1, SKIL, SLAMF9, SLC11A2, SLC12A4, SLC15A3, SLC1A4, SLC23A2, SLC25A17, SLC25A22, SLC25A25, SLC25A37, SLC27A2,
SLC30A6, SLC30A7, SLC31A1, SLC31A2, SLC35A3, SLC38A1, SLC39A14, SLC3A2, SLC4A7, SLC60A2, SLC71A2, SLC7A11, SLC7A2, SLC7A5, SLC7A7, SLC9D1, SLCO3A1, SLFN11, SLFN12, SLFN12L, SLFN13, SLU7, SLURP1, SMAD2, SMG8,
SMIM7, SMNDC1, SMU1, SMYD5, SNAPC3, SNW1, SNX10, SNX20, SNX9, SOCS1, SOCS2, SOCS3, SOCS4, SOCS5, SOCS7, SOD2, SOWAHC, SP1, SPHK1, SPI1, SPINT2, SPPL2A, SPRED1, SPRY1, SPRYD7,
SPTAN1, SPTBN2, SPTLC2, SQSTM1, SRC, SREBF2, SRFBP1, SRGAP2, SRPRA, SRSF2, SRSF3, SRSF6, SRSF7, ST3GAL1, ST3GAL3, ST8SIA1, ST8SIA4, STAM2, STARD3, STARD5, STAT1, STAT2, STAT5A, STAT5B, STAU1,
STIP1, STK40, STX3, STX6, STXBP3, STXBP6, SUCO, SUFU, SUGT1, SUMO1, SUPV3L1, SURF4, SURF6, SUSD6, SUZ12, SWAP70, SYF2, SYK, SYNCRIP, SYNE2, TAB2, TAF7, TAGLN2, TANK, TAOK1,
TAP1, TAP2, TAPBP, TAPBPL, TARS1, TASOR2, TBATA, TBK1, TBL1X, TBL1Y, TCEA1, TCERG1, TCF15, TCF4, TCOF1, TDRD7, TENT2, TEX12, TEX15, TFAM, TFEC, TGIF1, TGM2, TGS1, THBS1,
TIMELESS, TIMM10, TIMM17A, TIMM23, TIMM23B, TIPARP, TIRAP, TJAP1, TLK2, TLR2, TLR3, TLR7, TLR8, TM2D1, TMEM11, TMEM128, TMEM135, TMEM168, TMEM183A, TMEM183BP, TMEM209, TMEM229B, TMEM243, TMEM39A, TMOD3,
TMPRSS2, TNFAIP2, TNFRSF1B, TNFRSF8, TNFSF10, TNIP1, TNMD, TNPO3, TOE1, TOMM70, TOP1, TOR1AIP1, TOR1AIP2, TOR3A, TOX4, TPBG, TPM3, TPST1, TRA2A, TRA2B, TRAF1, TRAF2, TRAF5, TRAF6, TRAFD1,
TREX1, TRIB1, TRIB3, TRIM13, TRIM21, TRIM25, TRIM26, TRIM34, TRIM35, TRIOBP, TRIP10, TRMT5, TRNT1, TSLP, TSPAN33, TSR1, TSR2, TTC1, TTC39B, TTC39C, TTL, TUT1, TXNDC9, TXNL1, TXNRD1,
TYK2, TYW5, U2SURP, UBA3, UBA7, UBE2D2, UBE2D3, UBE2E1, UBE2F, UBE2H, UBE2N, UBE2NL, UBE2S, UBE2V2, UBE2W, UBE2Z, UBE4A, UBR2, UBXN2A, UGCG, UPP1, USB1, USP12, USP15, USP16,
USP18, USP25, USP3, USP41P, USP47, USP9X, UTP11, UTP6, VAMP2, VASP, VAV3, VBP1, VCAM1, VCAN, VCL, VOPP1, VPS37C, VPS54, VTA1, WAC, WARS1, WASHC4, WDR33, WDR36, WDR43,
WDR48, WDR5, WDR74, WNT8B, WRN, XIAP, XPO4, XRN1, XRN2, YARS1, YME1L1, YRDC, YTHDC1, YTHDF1, YWHAE, ZBP1, ZBTB3, ZBTB35, ZBTB37, ZBTB46, ZC3H11A, ZC3H11B, ZC3H12A, ZC3H7A, ZC3HC1,
ZDHHC5, ZFAND3, ZFP36, ZFX, ZNF143, ZNF319, ZNF598, ZNFX1, ZNG1A, ZNG1B, ZNG1C, ZNG1E, ZNG1F, ZRSR2, ZRSR2P1, ZUP1, ZYX

Study: PMC5527282
